# photoreceptor disc membrane

Organism: Homo sapiens
Source: Gene Ontology annotations
Aspect: cellular component
Evidence codes: IDA direct assay; IEA electronic annotation; TAS traceable author statement

Stack of disc membranes located inside a photoreceptor outer segment, and containing densely packed molecules of photoreceptor proteins that traverse the lipid bilayer. Disc membranes arise as evaginations of the ciliary membrane during the development of the outer segment and may or may not remain contiguous with the ciliary membrane.

Genes annotated directly (3):
- PCDHB13 (protocadherin beta 13): located in, IEA
- RHO (rhodopsin): located in, IDA PMID:25664179; TAS; IEA
- SPTBN5 (spectrin beta, non-erythrocytic 5): located in, IDA PMID:23704327

Genes annotated directly: located in, TAS; IEA (6):
GUCA1A, GUCA1B, GUCA1C, GUCY2D, GUCY2F, OPN1SW

Genes annotated directly: located in, TAS (13):
ABCA4, GNAT1, GNB1, GNGT1, GRK1, GRK4, GRK7, OPN1LW, OPN1MW, OPN4, PDE6A, PDE6B, PDE6G

Further genes annotated to more specific terms (10):
- CNGA3 (cyclic nucleotide gated channel subunit alpha 3)
- CNGB3 (cyclic nucleotide gated channel subunit beta 3)
- GNAT2 (G protein subunit alpha transducin 2)
- GNB5 (G protein subunit beta 5)
- OPN1MW2 (opsin 1, medium wave sensitive 2)
- OPN1MW3 (opsin 1, medium wave sensitive 3)
- PDE6C (phosphodiesterase 6C)
- PDE6H (phosphodiesterase 6H)
- RGS9 (regulator of G protein signaling 9)
- RGS9BP (regulator of G protein signaling 9 binding protein)

Identifier: GO:0097381
Parent terms: is a organelle membrane; part of photoreceptor outer segment
Child terms with annotated genes: cone photoreceptor disc membrane (13); rod photoreceptor disc membrane (11)
